MS (Multiple Sclerosis)_B Cell Lymphocyte_GSE10064
Homo sapiens, Harmonizome dataset GEO Signatures of Differentially Expressed Genes for Diseases

Study: GSE10064
Link: http://www.ncbi.nlm.nih.gov/geo/query/acc.cgi?acc=GSE10064
Set type: disease perturbation
Association: gene-disease associations by differential expression of gene following disease perturbation
Measurement: gene expression by microarray

Increased expression (300):
TLCD4, KCNE2, CEP76, TGOLN2, INHBB, ZPBP, PADI2, EHD4, SEPTIN9, KCNK7, ARHGEF37, NOSIP, NKPD1, CSRNP2, NET1, TTC9C, ZNF382, SPATA16, MCU, TGIF2, NFRKB, GMFB, MGC16025, GUSBP4, PSMA1,
ATXN7L2, RPL13P5, YLPM1, ZNF45, UTP20, CASP8AP2, AKAP8L, RABEP2, PPP2R5B, SERPINA1, MYH3, ERCC2, SLC37A2, TPP1, AOX2P, BHLHE23, QDPR, LINC02694, GABRG3, NOP10, MINK1, GMDS, IMP4, RMND5B, SORBS2,
TAS2R3, ATR, RINT1, SNX22, EYA1, NKIRAS1, LOC100131802, CEP43, TRAK2, OXCT1, ARHGAP33, AMN, SYBU, NOX5, GNB1L, SLC35B3, ASB6, LSM10, NPB, INSYN1, KYAT1, MYG1, CDK14, METAP2, C9orf50,
RHOBTB2, DONSON, TRDN, NCS1, TRAPPC12, PKN3, JMY, WASHC1, MPPE1, DDX1, FAM219B, UXS1, CYB561D2, CYP11A1, TAF3, FAM218A, FLT3, DGLUCY, TMEM59, SCARF2, GTF2H1, VBP1, FOXRED1, UBASH3A, LCMT1,
COQ6, TYRP1, RPLP2, AIMP1, ROR1, MALL, TJAP1, APRG1, ZNF322, GABARAP, FAT2, DPEP2, ESRRB, TMEM191C, SCO2, BRI3, UNC13A, H6PD, PLXNB3, STK3, TMEM184B, ALK, SMAGP, WAC, KANK4,
MITD1, MKS1, LOC388692, LOC100128843, MXD3, SGPL1, SOWAHC, OR5D18, CYBB, KDM5A, GNPDA1, ZC3H3, VDAC1, CD101, CHUK, SLA2, TMEM170A, ITGB1BP2, RAB2A, DDX41, GTF3C1, CTSG, ZP2, RPGRIP1, CCDC190,
TTTY5, SH3BGRL, ADAM18, NKX2-2, PATZ1, NLRP6, SPRY4, RND2, RASA3, KEAP1, GTF3C5, TARDBP, TOE1, OSR1, HELQ, TRIM35, SYNM, CYP8B1, HMMR, SNTG1, MICALL2, OTOP2, USP25, AGBL2, CGGBP1,
BIRC5, SLC6A3, MAP3K15, SELENOF, LOC100507520, LOC151484, CIB1, PEBP4, LIMS2, FAM151A, KIF2A, CD300C, MMP3, THEM6, SCN4B, AGRN, GYS1, HK1, COQ3, SPOCD1, GON4L, SMARCAD1, KCNQ4, PDSS2, OBSL1,
DARS1, RBCK1, NECAP2, ZBTB7B, MRPS12, LNPEP, LCP1, TIGAR, MLXIPL, ATXN10, NUDT6, EMP3, DIPK2B, DDX6, ATP6V0A1, TES, CALML3, PPP1R1B, MUS81, HEXA, PITPNM2, MTSS2, AIDA, H3C10, CAMK1,
ZNF430, OLFM2, DBT, MVK, HOXA4, FOXE3, NKX6-2, MSH6, EPHX1, SH3BP5L, BATF, GRAMD4, SENP6, BICD1, HACL2, ZCCHC24, KCTD3, PIGK, GPR84, SAMD10, SZT2, KRT75, CNDP2, POU3F1, LAT,
PICALM, MRPL45, COG5, OSMR, KRT33A, THSD1, WDR33, MBTD1, STX10, SNORD114-3, TAB3, EPHX4, PIGA, ZNF414, RPS13, PRKN, SMIM5, LOC202025, ASB3, DPP8, MAPKAPK3, ALAS1, CA14, MSL1, SLIT2,
MOSPD2, SLC22A20P, WBP2, NBN, TMEM242, TRPM8, FCSK, YIPF4, PUS7, EPS15L1, ZNF496, FBLN2, KIF1A, KIF14, GRIPAP1, SCML4, KLHL5, LPO, DCTD, SH3TC2, SIX6, ESCO2, EIF4A3, HSDL1, ZDHHC4

Decreased expression (300):
RORB, SPMAP2, LOC100131626, OR4K5, PTGR3, CNGA2, HDGFL1, DEFB124, CAPNS1, MRTO4, MAEL, VKORC1, MIPEP, MOCS2, FRMD4A, PLIN3, RPS12, TMEM150A, NARS2, EPHA1, POLR3B, HCN3, CT45A5, LOC285191, FAM20A,
PIP4K2B, OR2D2, UQCRC2, ZFPM1, SUN1, NSUN3, UFM1, RCOR1, B3GNT2, HLA-DRB6, GEMIN2, SPATA1, CCDC91, FBXO42, NIP7, ZNF91, CPNE2, TUBA4A, PREPL, DCUN1D3, OR2AG2, TRMT13, DNAJB13, MAP1B, LOC91548,
LRPPRC, ABCC10, SMAD4, SERBP1, IQGAP3, TCEANC2, DDX31, EVC, TXNDC15, NDUFB2, RNF145, APOLD1, RNASEH2A, SMPD5, HDAC5, SERF2, AGTR1, VAX1, TRIM68, COPB1, LINC00674, MTMR9, HEATR1, AKAP3, PHF23,
CLCNKA, HTR3B, TATDN1, PYY, NOTCH4, ENPP4, SECISBP2L, FBXW5, HBG1, NUDT18, C5orf15, SYNGR3, STAM, CAGE1, IFT57, LOC100505782, SFTPB, GTF2IRD1, VPS36, SLC35E2A, PDPR, IL4R, SPAST, CADM3, SLC30A9,
FNIP1, KRIT1, UFC1, THUMPD3, NEDD4, SEPTIN4, PRKRIP1, CNTNAP5, PUF60, MRGPRX4, TTC28-AS1, NAP1L1, TP63, MASP2, TSLIG3A, FHIP2B, G3BP1, SALL2, CLIC6, FAM227A, ARPC3, KYAT3, LCE6A, DPM3, EIF5,
KPRP, PPM1B, FAM222A, AGAP1, PIAS2, ZNF555, LOXL2, CNOT10, FOXO3, CTXN3, GLS, STIP1, URM1, SERINC1, MTMR10, UBASH3B, SH3BGRL2, FBXO7, NTAN1, MYOM3, CCZ1, RNF40, APBA3, COL28A1, PGAP2,
LOC100129516, NSFL1C, SDHD, UGCG, LUC7L, TOLLIP, TNFRSF1B, KIRREL1, PRKACG, KCNT1, CCN3, AMT, LINC00524, STC2, TRIR, PDE4D, SLC27A3, CLASP2, KIT, STK35, SLC15A4, PLOD1, TMEM168, LY6G6D, C1QL4,
PLEKHH1, NEK2, HAPLN4, RAP1GDS1, H2AC16, RNF214, HAUS7, MFAP2, ERGIC1, RNF181, LRRC59, ACADSB, PTOV1-AS1, SPRYD3, ZNF32-AS2, ATP8B3, TGM1, SLC1A1, FBXO25, LDB3, PRDX5, COX5B, KDM3A, SLC22A4, TRIM7,
HNRNPC, PMVK, MAGI1, LRRC61, YES1, ANO8, SERP2, CCDC142, GRK5, NUCKS1, SPATA46, EIF3F, LENG9, LOC101929327, CYSLTR1, SLC17A5, PCDHB12, FER1L4, KIR3DL3, CACNG1, ATF7, CAPRIN1, SART1, GPBP1L1, GRIA1,
DYRK2, FKBPL, TMEM203, HSF1, TALDO1, TCEAL1, SLC1A7, NIBAN2, NRG2, MRPL23, CIBAR1-DT, SLC34A2, LOC389033, CUEDC1, PVR, SPTB, RADIL, PDAP1, SYTL4, DNM1L, SMAP1, NCOA2, RAB26, CCDC110, APBB1,
SEMA4D, TLR9, LMAN2, GCHFR, LLPH, SLC12A8, IKZF5, TMEM225, PHF2, PROKR1, HCN4, GRHPR, PCDH10, SLC30A2, TCEA3, ABCC12, LSM7, KCNIP3, UBE2W, ABCC1, PPP2R1B, GATAD2A, LINC00626, KRTAP15-1, HSPA12B,
LRRC10B, ZNF37A, AMELY, MXRA5, CCND2, PNPLA3, HPS5, EIF3M, METTL25B, CTDP1, DIP2A, STEAP1, C11orf24, ING2, STRADB, FURIN, SCGB1D1, RICTOR, DNAAF19, CYLD, SLC25A26, DLG4, RBIS, SS18L2, NUDCD1
